Organism: Saccharomyces cerevisiae S288C
Source: Gene Ontology annotations
Aspect: molecular function
Evidence codes: IDA direct assay; IEA electronic annotation; TAS traceable author statement

Genes annotated directly (7):
- CUE2 (Cue2p): enables, TAS (has input RPS7B; has input RPS7A) PMID:36583309
- RQT4 (Rqt4p): enables, IDA (has input RPS20) PMID:36627279
- ENT2 (epsin): enables, IDA PMID:28525741; IEA
- CUE5 (ubiquitin-binding protein CUE5): enables, IDA PMID:28525741
- CUE3 (Cue3p): enables, IDA (has input RPS20) PMID:36627279
- ENT1 (epsin): enables, IDA PMID:28525741; IEA
- VPS27 (ESCRT-0 subunit protein VPS27): enables, IDA PMID:28525741

Complexes and other annotated entities (1):
- CDC48-NPL4-UFD1 AAA ATPase complex: enables, IDA PMID:12847084

GO term: K63-linked polyubiquitin modification-dependent protein binding
Binding to a protein upon poly-ubiquitination formed by linkages between lysine residues at position 63 in the target protein.
Identifier: GO:0070530
Parent terms: is a polyubiquitin modification-dependent protein binding
